Pathway: ticlopidine pharmacodynamics pathway
Species: Homo sapiens
Database: Rat Genome Database Pathway Ontology annotations
Description: The pathway of ticlopidine-interaction and of the biochemical or physiological responses to drug. The drug can irreversibly block the adenosine diphosphate (ADP) receptor. Genetic variations can cause differences in the response of the organism to the drug.
Identifier: PW:0001733
Parent terms: is a ticlopidine drug pathway
Evidence codes: EXP inferred from experiment

Genes annotated directly (1):
- P2RY12 (purinergic receptor P2Y12): EXP from SMPDB
